PD134478
Homo sapiens, Probes & Drugs

Targets (4):
- KDR (kinase insert domain receptor): cellular pActivity 6.05
- KIT (KIT proto-oncogene, receptor tyrosine kinase): cellular pActivity 6.37
- PDGFRB (platelet derived growth factor receptor beta): cellular pActivity 6.23
- PDGFRA (platelet derived growth factor receptor alpha): cellular pActivity 7.89
